IL17C (Homo sapiens): relations recorded in MSigDB transcription factor motif sets

IL17C has its expression controlled by FOXF2; FOXJ2; FOXL1; LMO2; REL; RELA; SPI1; TCF3; ZEB1; ZHX2.